Organism: Homo sapiens
Source: ChEA3 tissue library, skin
Content: genes co-expressed with the factor in samples of this tissue

Co-expressed genes (300):
ITGAL, DOCK8, TBC1D10C, TRAF3IP3, CD3E, PTPRC, SASH3, ZNF831, CORO1A, NCKAP1L, RASAL3, FGD3, DOCK2, NLRC5, UBASH3A, CD84, IKZF1, PARVG, TMC8, ARHGAP45, GVINP1, NLRC3, PLCB2, ITK, TRAJ3,
CD2, EVL, WDFY4, SNX20, P2RY10, IL2RG, TRAJ2, FYB1, E2F3P1, ARHGAP30, FMNL1, GPR174, TRAJ1, CIITA, SKAP1, PTPN7, TRAC, TRAJ7, TRAJ6, CD3D, GPRIN3, CLEC2D, ANKRD44, CXCR3, TIFAB,
CD5, CYTH4, BIN2, ACAP1, RP11-686D22.10, ITGB2, ABCD2, PSTPIP1, ANTXRLP1, MYO1F, TRAJ28, TRAJ4, ARHGAP4, PIK3R5, TRAJ25, TRAJ5, TRAJ26, SLA, TRAJ19, ADCY7, TRAJ13, RCSD1, RP11-1094M14.8, PTPRCAP, CD48,
JAML, TRAJ17, MYO1G, IL10RA, TRAJ10, ATP2A3, IL21R, LCP1, SLAMF1, SEMA4D, CTHRC1P1, P2RY8, WDR74, ARHGAP9, PIK3CG, TRAJ20, TRAJ12, C11orf21, TRAJ14, TRGV4, IKZF3, TRAJ8, TRAT1, RNF213, SPN,
CD28, MTCO2P33, BIRC3, TRAJ33, TOMM20P2, CCDC88B, CD53, ARHGAP25, TRAJ36, SPOCK2, PPP1R16B, BTLA, SIRPG, TRBJ1-4, TRAJ29, SLCO2B1, TRAJ21, TRAJ9, TRAJ37, TRAJ31, FAM78A, FNBP1, TRBJ1-2, TRAJ18, TSPOAP1,
TRAJ34, RESF1, TCF7, TRBJ1-6, AOAH, CD4, TRAJ22, ZNF354B, WIPF1, TESPA1, TRBJ1-3, JAK3, TRAJ16, IL17REL, PEBP1P3, TFEC, CD74, TRBJ1-5, FLT3, HCLS1, TNFSF8, ITGAX, CD52, CARMIL2, LCP2,
LDLRAD4, PRKCH, JAKMIP1, SYNE3, BATF, TRAJ38, TRAJ24, CARINH, FGD2, CCDC88C, TRAJ27, WAS, AC013264.1, RASGRP2, TRGV2, NPIPB4, KLHL6, CD226, CD80, TRAJ44, LAPTM5, LTB, TRGV1, LAT, TAGAP,
RASSF2, CD247, IL2RB, ICOS, SCML4, TRAJ32, UNC13D, ARHGEF6, MYO7A, ENTPD1, IL16, SMG1P3, SAMHD1, SIGLEC1, AKAP13, RASSF4, TRBC1, ELMO1, NCR3, DENND2D, ITGAM, TNFRSF4, CYTIP, PTPN6, AC019185.2,
CCR7, CD163, CCR5, NPIPB5, RASGRP1, TNFRSF1B, TRBC2, CSF1R, CYBB, IRF8, TRAJ40, MLLT6, PSD4, TRAJ45, ALOX5, RASSF5, CTB-133G6.1, CYTH1, FCRL3, TRAJ39, S1PR4, CXCL9, SFMBT2, NBPF19, CD244,
MPV17L, ADA2, TTC24, VAV1, HLA-DQA1, CCR8, TRAJ43, RP11-558F24.2, CTLA4, TRGC2, ZC3H12D, TRAJ42, MPEG1, RP11-322D14.1, TIGIT, HLA-DPB1, PLA2G2D, GIMAP3P, ARHGDIB, IKBKB, TMC6, STAB1, LCK, CFLAR, APOBR,
MRC1, FGR, FCGR2C, FERMT3, ATM, CD37, HLA-DOA, SPI1, INPP4A, IL6R, MYO15B, NAPSB, CD96, MS4A1, GIMAP5, MAP4K1, ADAM28, HERC1, SH2D1A, PDCD1, FMNL3, PLEK, NRROS, UTRN, ZZEF1,
ANKRD30BL, GPR132, SELPLG, TRAJ30, TIGD1, CYLD, SYNRG, PTPN22, PARP8, PRKCB, ITPR1, CCDC141, PCSK5, CD6, RP1-164L12.1, APOL6, CLEC10A, PTH2R, MTND1P30, DNM1P47, CYBC1, TIMD4, SEPTIN6, ADGRG5, FUT7

Transcription factor: AKNA (AT-hook transcription factor)
